GO term: exocrine pancreas development
Species: Gallus gallus
Database: Gene Ontology annotations
Description: The process whose specific outcome is the progression of the exocrine pancreas over time, from its formation to the mature structure. The exocrine pancreas produces and store zymogens of digestive enzymes, such as chymotrypsinogen and trypsinogen in the acinar cells.
Identifier: GO:0031017
Parent terms: is a gland development; part of pancreas development; part of exocrine system development; part of digestive system development
Aspect: biological process
Evidence codes: IEA electronic annotation

Genes annotated directly (2):
- PTF1A (pancreas specific transcription factor, 1a): involved in, IEA
- WLS (wntless Wnt ligand secretion mediator): involved in, IEA
